microRNA set: GO0061053 somite development
Species: Mus musculus
Database: miEAA, miRWalk GO mature

microRNAs (11):
- mmu-miR-466h-5p
- mmu-miR-125b-5p
- mmu-miR-340-5p
- mmu-miR-758-3p
- mmu-miR-326-3p
- mmu-miR-190a-5p
- mmu-miR-425-5p
- mmu-miR-324-5p
- mmu-miR-17-5p
- mmu-miR-181a-5p
- mmu-miR-9-5p
